Gene set: PMC8017594-LSA-2019-00332 Table S3 Table 14.xls-kalirin-GEF1- RAC1-inh overlaps-Unnamed 1 KALRN
Species: Homo sapiens
Database: Enrichr library Rummagene kinases
Study: PMC8017594
Set type: gene sets mined from supplementary tables of open-access papers
Resource: https://rummagene.com/

Genes (16):
SCUBE1, MPDZ, RCCD1, POLH, COL25A1, TAPT1, MGMT, DDHD2, ETV1, NNT, IFFO2, SIAH1, KIF6, CHCHD3, TFB1M, ARPC4
